Transcription factor: PHF20 (PHD finger protein 20)
Species: Homo sapiens
Database: ChEA3 tissue library, retina
Content: genes co-expressed with the factor in samples of this tissue

Co-expressed genes (300):
KIF16B, TCF20, ZNF805, ZNF808, ATRN, VMA21, ASPHD2, ZNF41, CTD-3138B18.4, C1orf115, DNAJC5, SPECC1L, TNRC6B, AKAP1, RNF19B, CDS2, ZBTB46, CFAP263, ATF4, SNX29, TRIM37, SERINC3, RETREG3, PDE8A, KLHL11,
NCOR1, RRP1B, RP5-1187M17.10, KIF3B, CAMK2G, CHD6, UBE2G2, NDRG3, BCL2L2, NBR1, THOC2, RUNDC1, ZMYND8, LMTK2, TPRG1L, GPKOW, CBX7, MTA2, RABGEF1, SNTB2, GAREM1, JPH3, UCKL1, OSBPL2, SNPH,
PRKCE, DIP2A, AL109923.1, MON1B, SAMD8, NSFP1, WDR62, KIAA0513, HK1, NSF, SLC9A6, GNB1, CCDC134, USP32, TSR2, RMC1, CCDC43, VPS35, KRI1, PPFIA3, MID2, GNB5, AKAP12, ATRX, MCUR1,
FXR2, RHPN2, ARK2N, CYB5D1, CEP250, EFR3A, GUCY2D, TRAPPC8, PHLPP2, PCNX2, PRPH2, NAPB, GUCA1A, DGKE, SLC12A5, ALKBH5, USP9X, SLC6A6, ALDOC, FMN1, DEPDC5, N4BP3, LIFR, URI1, MYO6,
SYP, ITPR2, THSD1, CNKSR2, CEP192, RGS9BP, RS1, ROM1, EML2, TRAPPC10, ATP8A2, TMEM237, DNAJC6, FAM78A, SNAP25, FSCN2, CNNM4, FBXO31, TASP1, PIAS4, ARR3, FAM199X, GNAT1, IMPG1, ZNF543,
MBNL2, DYRK1A, MAPK1, GUCA1B, BANP, SPTBN1, RP11-403I13.4, CYTH1, RP1L1, RGPD8, PPP1R3F, HIPK1, CNGA1, GRTP1, MECP2, DDC, KRT222, OXR1, ADD1, ELOVL4, NEURL1, RLIM, ZNF544, ZBTB21, FABP12,
FBXO34, RASSF2, SPECC1L-ADORA2A, TAF1, TSPYL2, HPRT1, MBTPS1, KCNV2, RNF6, AIPL1, DUSP10, GRK1, SCG2, EZH1, PRKCA, PDE6A, FAM169A, NBL1, GNL1, NXPH3, LGALSL, KCNB1, PDE6B, SIPA1L2, PGK1,
CA2, HLF, CFAP47, GOLGA3, ANO2, NRL, CRK, TTC3P1, SPHKAP, CACNA1F, WDR7, SYNGR1, BCL2L13, TOB2, NXNL1, PDZPH1P, CAMK1D, PRKD3, GPRASP1, ARL13B, MMGT1, VPS37A, NDNF, PDE6G, C2CD2,
DOC2B, KCNJ14, SYNDIG1L, AMFR, TNFAIP1, XIAP, ACSL3, TTBK2, GAD1, UNC13C, MLF1, RHO, SLC24A1, CPEB3, GDF10, HPCAL4, PAIP2B, CABP4, RIMS2, MAP3K5, ENO2, PYGL, WIF1, TRDN, YPEL2,
SIK2, GRK7, AQP4, SV2B, GUCA1C, CEP120, LRIT2, BHLHE23, TMEM221, GABARAPL1, EXOC6B, CDS1, PCP2, DISC1, RGS9, RCAN3, VOPP1, TENT4B, ZNF407, ZNF432, GPR160, TMX4, FBXL17, MAPK8IP2, AMMECR1,
PRCD, LRTM1, DMD, EML6, SPOP, USH1C, SLC32A1, OR3A2, RTN4RL1, LRIT1, MEF2C, ZBED1, IL6ST, GPR152, CBX4, PNRC1, MAP4, ZFX, CLCN4, SLC34A1, JAG1, BBS7, RPP25, LHFPL3, CARTPT,
LAMP5, GNAZ, TULP4, ZNF236, FRMPD2, DRD1, STK35, ABCA10, PRPF8, GRIPAP1, SLC4A7, LRRC37A15P, SCAPER, TAFA3, HIVEP2, FITM2, IMPDH1, IFNAR1, TRNP1, NDEL1, SYNPR, ZPBP, CNST, SEPTIN4, KLHL34
